Organism: Mus musculus
Source: miEAA, GO Annotations indirect mature

microRNAs (3):
mmu-miR-106b-5p, mmu-miR-17-5p, mmu-miR-20a-5p

microRNA set: BMP signaling pathway involved in nephric duct formation (GO:0071893)
